GO term: carbohydrate:proton symporter activity
Species: Pseudomonas aeruginosa PAO1
Database: Gene Ontology annotations
Description: Enables the transfer of a solute or solutes from one side of a membrane to the other according to the reaction: carbohydrate(out) + H+(out) = carbohydrate(in) + H+(in).
Identifier: GO:0005351
Synonyms: proton:sugar symporter activity; sugar:hydrogen symporter activity
Parent terms: is a carbohydrate:monoatomic cation symporter activity; is a solute:proton symporter activity
Child terms with annotated genes: lactose:proton symporter activity (2)
Aspect: molecular function
Evidence codes: IEA electronic annotation

Genes annotated directly (1):
- fruA (PTS system fructose-specific transporter subunit IIBC): enables, IEA

Further genes annotated to more specific terms (2):
- PA1682 (MFS metabolite transporter)
- PA2068 (major facilitator superfamily transporter)
